# rRNA (guanosine-2'-O-ribose)-methyltransferase activity

Organism: Bos taurus
Source: Gene Ontology annotations
Aspect: molecular function
Evidence codes: IEA electronic annotation

Catalysis of the reaction: S-adenosyl-L-methionine + rRNA = S-adenosyl-L-homocysteine + rRNA containing 2'-O-methylguanosine.

Genes annotated directly (1):
- MRM1 (mitochondrial rRNA methyltransferase 1): enables, IEA

Identifier: GO:0070039
Synonyms: rRNA (guanosine-2'-O-)-methyltransferase activity
Parent terms: is a rRNA (guanine) methyltransferase activity; is a RNA 2'-O-methyltransferase activity
